Organism: Candida dubliniensis CD36
Source: Gene Ontology annotations
Aspect: cellular component
Evidence codes: IEA electronic annotation

Genes annotated directly (3):
- CD36_12320 (H(+)-transporting V0 sector ATPase subunit c''): part of, IEA
- CUP5 (H(+)-transporting V0 sector ATPase subunit c): part of, IEA
- VMA11 (H(+)-transporting V0 sector ATPase subunit c'): part of, IEA

Further genes annotated to more specific terms (4):
STV1, CD36_12170, CD36_10080, VPH1

GO term: proton-transporting two-sector ATPase complex, proton-transporting domain
A protein complex that forms part of a proton-transporting two-sector ATPase complex and carries out proton transport across a membrane. The proton-transporting domain (F0, V0, or A0) includes integral and peripheral membrane proteins.
Identifier: GO:0033177
Parent terms: is a membrane protein complex; part of proton-transporting two-sector ATPase complex
Child terms with annotated genes: proton-transporting V-type ATPase, V0 domain (7)
